Gene set: G-protein coupled receptor binding (GO:0001664)
Species: Caenorhabditis elegans
Database: WormEnrichr library GO Molecular Function AutoRIF
Set type: genes linked to the term through PubMed papers that mention both

Genes (38):
- lin-18 (Inactive tyrosine-protein kinase RYK)
- grk-2 (G protein-coupled receptor kinase 2)
- cam-1 (Tyrosine-protein kinase receptor cam-1)
- unc-73 (CRAL-TRIO domain-containing protein;DH domain-containing protein;Rho guanine nucleotide exchange factor 26;Triple functional domain protein)
- rsef-1 (Ras and EF-hand domain-containing protein homolog)
- nca-2 (Ion transport domain-containing protein)
- mig-10 (Abnormal cell migration protein 10)
- gbas-1 (G-protein alpha subunit activating protein gbas-1)
- eri-1 (3'-5' exonuclease eri-1)
- mrp-1 (ABC-type glutathione-S-conjugate transporter)
- F46C5.9 (WD_REPEATS_REGION domain-containing protein)
- odr-10 (Serpentine receptor class r-10)
- sri-14 (Serpentine Receptor, class I)
- zmp-1 (Matrix metalloproteinase-A)
- fos-1 (Transcription factor fos-1)
- vem-1 (Protein vem-1)
- him-4 (EGF-like domain-containing protein;Ig-like domain-containing protein)
- vap-1 (SCP domain-containing protein)
- ser-1 (G-protein coupled receptors family 1 profile domain-containing protein)
- chw-1 (CHp/Wrch Rho-like protein homolog)
- unc-53 (Adapter protein unc-53;Calponin-homology (CH) domain-containing protein)
- gbb-1 (G-protein coupled receptors family 3 profile domain-containing protein;Gamma-aminobutyric acid type B receptor subunit 1)
- lon-1 (Protein lon-1;SCP domain-containing protein)
- daf-16 (Forkhead box protein O)
- egl-43 (Zinc finger protein egl-43)
- dop-3 (Dopamine receptor 3)
- npr-4 (G-protein coupled receptors family 1 profile domain-containing protein)
- goa-1 (Guanine nucleotide-binding protein G(o) subunit alpha)
- unc-77 (Sodium leak channel NALCN)
- lin-17 (Frizzled-4)
- vap-2 (SCP domain-containing protein)
- amx-2 (monoamine oxidase)
- jun-1 (BZIP domain-containing protein;Transcription factor jun-1)
- cdh-3 (Cadherin-3)
- glb-33 (G-protein coupled receptors family 1 profile domain-containing protein)
- flp-18 (SVPGVLRF-amide 3)
- scl-5 (SCP domain-containing protein)
- vang-1 (Vang-like protein)
